GO term: cell morphogenesis
Species: Caenorhabditis elegans
Database: Gene Ontology annotations
Description: The developmental process in which the size or shape of a cell is generated and organized.
Identifier: GO:0000902
Synonyms: cellular morphogenesis
Parent terms: is a anatomical structure morphogenesis
Child terms with annotated genes: epithelial cell morphogenesis (2); oocyte morphogenesis (3); cell morphogenesis involved in neuron differentiation (131); cell projection morphogenesis (145)
Aspect: biological process
Evidence codes: IBA biological aspect of ancestor; IEA electronic annotation; IMP mutant phenotype

Genes annotated directly (6):
- cwn-2 (Protein Wnt-2): involved in, IEA
- egl-20 (Protein Wnt): involved in, IEA
- egl-26 (Egg-laying defective protein 26): involved in, IMP PMID:11784109; IBA
- hmr-1 (Cadherin-related hmr-1): involved in, IEA
- mig-6 (Papilin): involved in, IMP PMID:11076767
- sax-2 (MOR2-PAG1_N domain-containing protein;Protein furry C-terminal domain-containing protein): involved in, IEA; IBA

Genes annotated directly: involved in, IBA (8):
cas-1 cas-2 cutl-20 cutl-24 cutl-26 cutl-29 gex-2 gex-3

Further genes annotated to more specific terms (145):
- unc-30 (Homeobox domain-containing protein;Homeobox protein unc-30)
- ced-10 (Ras-related protein ced-10)
- mig-10 (Abnormal cell migration protein 10)
- efn-3 (Ephrin RBD domain-containing protein)
- lim-7 (LIM/homeobox protein lim-7)
- pry-1 (Axin-like protein pry-1)
- rac-2 (Ras-related protein rac-2)
- kal-1 (WAP-type 'four-disulfide core)
- slt-1 (Slit homolog 1 protein)
- zfr-1 (DZF domain-containing protein)
- unc-6 (Netrin unc-6)
- rin-1 (Protein kinase domain-containing protein;Protein sprint;Rab-GAP TBC domain-containing protein;SH2 domain-containing protein;TLDc domain-containing protein;VPS9 domain-containing protein)
- lin-23 (F-box domain-containing protein;F-box/WD repeat-containing protein lin-23)
- vab-1 (Ephrin receptor 1)
- unc-5 (Netrin receptor unc-5)
- enu-3.5 (ENhancer of Uncoordination)
- ten-1 (EGF-like domain-containing protein;Teneurin-1;Tox-GHH domain-containing protein)
- tax-4 (Cyclic nucleotide-gated channel)
- unc-3 (Transcription factor unc-3)
- mrck-1 (Serine/threonine-protein kinase mrck-1;non-specific serine/threonine protein kinase)
- fln-1 (Calponin-homology (CH) domain-containing protein;FiLamiN (actin binding protein) homolog)
- src-1 (Tyrosine protein-kinase src-1)
- madd-2 (E3 ubiquitin-protein ligase TRIM9)
- Y48G9A.9 (Protein-tyrosine phosphatase)
- sad-1 (Serine/threonine kinase SAD-1)
- col-99 (Cuticle collagen 99;Putative cuticle collagen 99)
- unc-39 (Homeobox protein unc-39)
- efn-2 (Ephrin RBD domain-containing protein)
- dlk-1 (Mitogen-activated protein kinase kinase kinase dlk-1)
- cdh-4 (Cadherin-4)
- clec-38 (C-type lectin domain-containing protein 38)
- pink-1 (Serine/threonine-protein kinase pink-1, mitochondrial)
- dgn-2 (Peptidase S72 domain-containing protein)
- axl-1 (Axin-like protein 1)
- bug-1 (EGF-like domain-containing protein)
- M04G7.2 (Protein-tyrosine phosphatase;Tyrosine-protein phosphatase)
- kpc-1 (Furin-like protease kpc-1)
- Y71G12B.31 (Protein-tyrosine phosphatase;Tyrosine-protein phosphatase)
- mig-2 (Ras-related C3 botulinum toxin substrate 1;Signal recognition particle protein)
- oma-1 (CCCH-type zinc finger protein oma-1)
- lag-1 (Suppressor of hairless protein homolog)
- mel-11 (cGMP-dependent protein kinase interacting domain-containing protein)
- catp-8 (putative manganese-transporting ATPase catp-8)
- syg-1 (Ig-like domain-containing protein;Synaptogenesis protein syg-1)
- tax-2 (Cyclic nucleotide-binding domain-containing protein)
- lin-18 (Inactive tyrosine-protein kinase RYK)
- unc-130 (Forkhead box protein unc-130)
- unc-40 (Netrin receptor unc-40)
- alfa-1 (ALS/FTD Associated gene homolog)
- enu-3.6 (ENhancer of Uncoordination)
- lam-1 (Laminin subunit beta-1)
- madd-4 (Protein madd-4)
- pxn-2 (Peroxidasin homolog pxn-2)
- rpm-1 (E3 ubiquitin-protein ligase rpm-1)
- rig-3 (Neuronal immunoglobulin domain-containing protein rig-3)
- cam-1 (Tyrosine-protein kinase receptor cam-1)
- smp-2 (Sema domain-containing protein)
- ncam-1 (NCAM (neural cell adhesion molecule) homolog)
- T07F12.4 (Protein kinase domain-containing protein)
- pak-1 (Serine/threonine-protein kinase pak-1)
- rack-1 (Small ribosomal subunit protein RACK1)
- Y71H2AM.12 (Ras-related protein Rab-18)
- F54F2.7 (uncharacterized protein)
- maph-1.2 (Microtubule-associated protein futsch)
- sax-3 (Protein sax-3)
- unc-53 (Adapter protein unc-53;Calponin-homology (CH) domain-containing protein)
- cdka-1 (Cyclin-dependent kinase 5 activator 1)
- lrk-1 (Leucine-rich repeat serine/threonine-protein kinase 1)
- zig-11 (Ig-like domain-containing protein)
- enu-3.3 (ENhancer of Uncoordination)
- cdh-8 (Cadherin domain-containing protein)
- nid-1 (Nidogen)
- ttx-3 (LIM/homeobox protein ttx-3)
- C33F10.8 (Tyrosine-protein phosphatase domain-containing protein)
- enu-3.1 (ENhancer of Uncoordination)
- spas-1 (Spastin homolog)
- dyf-7 (Protein dyf-7)
- apl-1 (Amyloid-beta-like protein)
- maph-1.1 (Microtubule-associated protein homolog maph-1.1)
- dep-1 (Receptor-type tyrosine-protein phosphatase dep-1)
- ZK616.65 (Protein-tyrosine phosphatase)
- dgn-1 (Dystroglycan 1)
- unc-51 (Serine/threonine-protein kinase unc-51)
- cdh-5 (Cadherin domain-containing protein)
- R06F6.8 (Guanine nucleotide exchange factor subunit R06F6.8)
- enu-3.2 (ENhancer of Uncoordination)
- egl-46 (Transcription factor egl-46)
- maph-1.3 (Microtubule-associated protein futsch)
- lim-6 (LIM/homeobox protein lim-6)
- ast-1 (Transcription factor ast-1)
- dma-1 (LRRCT domain-containing protein)
- fax-1 (Nuclear hormone receptor family member fax-1)
- seu-1 (Protein seu-1)
- oma-2 (CCCH-type zinc finger protein oma-2)
- zag-1 (Zinc finger E-box-binding homeobox protein zag-1)
- epi-1 (Laminin-like protein epi-1)
- spon-1 (Spondin-1)
- T28F4.3 (Protein-tyrosine phosphatase)
- C49H3.3 (UPF0642 protein YBL028C)
- vab-8 (Kinesin-like protein vab-8)
- unc-129 (BMP-like protein unc-129)
- cdh-12 (Cadherin domain-containing protein)
- mau-2 (Maternal uncoordinated protein 2)
- lin-12 (lin-12/Notch intracellular domain)
- cdh-1 (Cadherin domain-containing protein)
- F20H11.4 (Protein-tyrosine phosphatase)
- unc-44 (AO66 ankyrin;Ankyrin-2;Trans-sialidase;UNC-44;ZU5 domain-containing protein)
- crml-1 (CARMIL pleckstrin homology domain-containing protein)
- unc-42 (Homeobox protein unc-42)
- zig-1 (Zwei Ig domain protein zig-1)
- plx-2 (Plexin-2)
- abi-1 (SH3 domain-containing protein)
- unc-33 (Amidohydrolase-related domain-containing protein;Protein unc-33)
- ceh-17 (Homeobox protein ceh-17)
- rig-6 (Contactin rig-6)
- apx-1 (Anterior pharynx in excess protein 1;Delta-like protein;EGF-like domain-containing protein)
- mnr-1 (Menorin)
- C34F6.10 (Fibronectin type-III domain-containing protein)
- lam-2 (Laminin-like protein lam-2)
- syg-2 (Nephrin;Synaptogenesis protein syg-2)
- cdk-5 (Cyclin-dependent-like kinase 5)
- ddr-1 (Discoidin domain-containing receptor A)
- smp-1 (Sema domain-containing protein;Semaphorin-1A)
- fmi-1 (Cadherin EGF LAG seven-pass G-type receptor fmi-1)
- wve-1 (WH2 domain-containing protein;Wiskott-Aldrich syndrome protein family member)
- unc-115 (Actin-binding lim zn-finger protein limatin involved in axon guidance)
- mig-15 (Serine/threonine-protein kinase mig-15)
- sor-3 (Sop-2-related protein 3)
- cle-1 (Collagen alpha-1(XVIII) chain;Endostatin domain-containing protein;Fibronectin type-III domain-containing protein)
- atz-1 (Protein atz-1)
- zig-3 (Zwei Ig domain protein zig-3)
- wrk-1 (Ig-like domain-containing protein)
- max-2 (Serine/threonine-protein kinase max-2;non-specific serine/threonine protein kinase)
- dmd-3 (Doublesex- and mab-3-related transcription factor dmd-3)
- cmk-1 (Calcium/calmodulin-dependent protein kinase type 1)
- mab-20 (Semaphorin-2A)
- sop-2 (Polycomb protein sop-2;SAM domain-containing protein)
- efn-4 (Ephrin-4)
- sel-12 (Presenilin sel-12)
- Y39A3A.4 (Tyrosine-protein phosphatase domain-containing protein)
- klc-2 (Kinesin light chain)
- Y105C5A.24 (Protein kinase domain-containing protein)
- ptp-3 (Tyrosine-protein phosphatase Lar-like;protein-tyrosine-phosphatase)
- ddr-2 (Discoidin domain-containing receptor tyrosine kinase B)
- sut-6 (FHA domain-containing protein)
